Organism: Homo sapiens
Source: KEA3, STRING.bind library
Content: physical partners from STRING

Interacting proteins (30):
PTPN6, IGDCC3, PDZD2, PATJ, GRAPL, SHC1, ALK, A1BG-AS1, CRK, GRAP2, SHC2, ALKAL1, GRID2IP, PTPN11, GRB2, ARL15, CASK, LNX1, CBLB, GRAP, CBL, ARF6, BIRC6, CBLC, SHC4,
CRKL, MAGI3, SGK3, DLG5, SHC3

Kinase: LTK (leukocyte receptor tyrosine kinase)
